Organism: Candidozyma auris
Source: Gene Ontology annotations
Aspect: cellular component
Evidence codes: IEA electronic annotation

Genes annotated directly (2):
- B9J08_004781: part of, IEA
- CJI97_004671: part of, IEA

GO term: 3-isopropylmalate dehydratase complex
A heterodimeric enzyme complex composed of subunits leuC and leuD. Catalyzes the isomerization between 2-isopropylmalate and 3-isopropylmalate, via the formation of 2-isopropylmaleate.
Identifier: GO:0009316
Synonyms: isopropylmalate isomerase complex
Parent terms: is a catalytic complex; part of cytosol
